# increased viabilitiy in stationary phase upon glucose starvation

Organism: Schizosaccharomyces pombe
Source: PomBase single-locus phenotype annotations

A cell population phenotype in which a higher than normal proportion of cells in the population remains viable after entering stationary phase, when subjected to glucose starvation.

Genes whose perturbation gives this phenotype (2):
- ncRNA.1343 (ncRNA): ncRNA-1343delta (deletion, cell growth assay) PMID:34984977
- SPOM_SPNCRNA.189 (ncRNA): SPNCRNA.189delta (deletion, cell growth assay) PMID:34984977

Identifier: FYPO:0009054
Parent terms: is a increased viability in stationary phase
